# thyroid gland (part 1 of 3)

Organism: Sus scrofa
Source: TISSUES (Jensen lab), experiments channel; confidence from 1 to 5
Aspect: BrendaTissueOBO

A two-lobed endocrine gland found in all vertebrates, located in front of and on either side of the trachea in humans, and producing various hormones, such as triiodothyronine and calcitonin.

Genes annotated directly: confidence 0, Array (3494):
A0A286ZHX0_PIG, A0A286ZW56_PIG, A0A287AP59_PIG, A0A287AW63_PIG, A0A287B4H3_PIG, A0A287B8J8_PIG, A0A287BDN8_PIG, A0A287BKK9_PIG, A0A287BQ31_PIG, A0A5G2QG23_PIG, A0A5G2QGQ9_PIG, A0A5G2QIM0_PIG, A0A5G2QK97_PIG, A0A5G2QKY7_PIG, A0A5G2QQM5_PIG, A0A5G2QZ01_PIG, A0A5G2QZE0_PIG, A0A5G2R0J5_PIG, A0A5G2R693_PIG, A0A5G2R6Z1_PIG, A0A5G2R9S5_PIG, A0A5G2RFA1_PIG, A0A5G2RGZ8_PIG, A0A5G2RHI4_PIG, A0A5G2RNA6_PIG,
A1BG, A1CF, AAAS, AARD, AARS2, AASDHPPT, AATF, ABAT, ABCA1, ABCA3, ABCA7, ABCB1, ABCB5, ABCB6, ABCB9, ABCC3, ABCF1, ABCF2, ABCG1, ABCG5, ABCG8, ABHD1, ABHD10, ABHD11, ABHD17C,
ABITRAM, ABL1, ABL2, ABTB1, ABTB3, ACAD10, ACADM, ACADS, ACAT2, ACBD6, ACE, ACE2, ACKR1, ACKR3, ACOT13, ACOT6, ACOT8, ACP6, ACSM5, ACTR6, ACVR2A, ACVRL1, ACYP1, ADA, ADAM10,
ADAM11, ADAM15, ADAM8, ADAMTS12, ADAMTS15, ADAMTS19, ADAMTS2, ADAMTS20, ADAP1, ADAP2, ADARB1, ADAT1, ADAT2, ADCY5, ADD2, ADGRB2, ADGRB3, ADGRD1, ADGRG5, ADGRG6, ADGRG7, ADI1, ADORA1, ADORA2A, ADORA3,
ADPGK, ADPRH, ADPRM, ADPRS, ADRA1B, ADRA2B, ADRB1, ADSS2, AFG1L, AFG2B, AGAP2, AGAP3, AGBL5, AGTPBP1, AGTRAP, AGXT2, AHSG, AIFM1, AIFM3, AK2, AKAP10, AKAP12, AKAP7, AKIRIN2, AKR1B1,
AKR7A2, AKT1S1, AKT2, AKT3, ALAS2, ALDH16A1, ALDH1A1, ALDH1L1, ALDH1L2, ALDOC, ALG12, ALKBH2, ALKBH4, ALKBH8, ALOX5AP, AMBP, AMBRA1, AMDHD2, AMELX, AMER1, AMHR2, AMIGO2, AMIGO3, AMMECR1, AMN,
AMOTL2, AMPH, AMT, ANAPC10, ANAPC11, ANGEL2, ANGPT1, ANK1, ANKMY2, ANKRD11, ANKRD22, ANKRD29, ANKRD42, ANKRD60, ANKS3, ANKZF1, ANLN, ANO9, ANP32E, ANTKMT, ANXA8, ANXA9, AOC1, AP1AR, AP1G2,
AP1S1, AP3M2, AP4B1, AP5M1, APBB1, APEX2, APIP, APLF, APLP1, APOBEC3B, APOE, APOO, APOOL, APPL2, APTX, ARF3, ARHGAP18, ARHGAP30, ARHGAP36, ARHGAP39, ARHGAP44, ARHGAP45, ARHGEF1, ARHGEF11, ARHGEF15,
ARHGEF19, ARHGEF25, ARHGEF28, ARHGEF7, ARID3B, ARK2C, ARL10, ARMC7, ARNT2, ARPC3, ARRDC3, ARSG, ART1, ART4, AS3MT, ASAH2, ASAP3, ASB13, ASB15, ASB8, ASCL4, ASF1B, ASL, ASNSD1, ASPHD2,
ASPN, ASXL1, ATAD2, ATF3, ATF5, ATG12, ATG14, ATG16L1, ATG2A, ATG4C, ATG9B, ATL1, ATL3, ATOSB, ATP10A, ATP10B, ATP10D, ATP1B2, ATP2B3, ATP4B, ATP5ME, ATP5MG, ATP5MK, ATP6V1F, ATR,
ATXN2L, ATXN7L2, ATXN7L3, AURKB, AVP, AWAT2, AXIN2, B3GAT1, B3GLCT, B3GNT4, B4GALNT1, B4GALNT2, B4GALT2, B4GAT1, B9D2, BACC1, BACH2, BAG1, BAG2, BAIAP2L1, BAIAP3, BANP, BAP1, BARD1, BAX,
BAZ1A, BBS12, BCAM, BCAP29, BCAR3, BCAS4, BCAT1, BCCIP, BCDIN3D, BCKDHB, BCL11A, BCL3, BCL7B, BCOR, BCORL1, BEST1, BHLHA9, BICD2, BICDL1, BICRA, BID, BIN3, BIVM, BLMH, BLOC1S1,
BLOC1S5, BLTP2, BLTP3B, BLVRA, BLVRB, BMI1, BMP1, BMPER, BMS1, BOLA1, BOLA3, BORCS5, BPI, BPIFA1, BPIFB2, BPIFC, BRAT1, BRINP2, BRMS1L, BRPF3, BSPRY, BTBD17, BTBD19, BTBD8, BTG3,
BUD23, BZW2, C10orf90, C11orf1, C11orf65, C11orf80, C12orf10, C12orf29, C12orf56, C12orf65, C12orf66, C14H22orf15, C14H8orf74, C14orf119, C15H2orf69, C15orf39, C19orf12, C19orf54, C1GALT1, C1H15orf61, C1orf131, C1orf74, C1QL3, C1QTNF7, C1RL,
C2, C2CD2, C2CD2L, C2CD3, C2orf49, C2orf72, C2orf73, C2orf88, C3, C3H2orf42, C3orf18, C3orf67, C4A, C4H8orf33, C4orf33, C4orf46, C5H22orf23, C5orf15, C5orf30, C5orf34, C6H19orf18, C6H19orf33, C6orf52, C6orf62, C7orf50,
C8G, C9orf131, C9orf152, CA5B, CA9, CACNA1D, CACNA1E, CACNA1I, CACNB2, CACNB3, CADM2, CADM3, CADM4, CALCR, CALY, CAMK1, CAMK2D, CAMK2N1, CAMKK1, CAP2, CAPN3, CAPRIN1, CAPSL, CARD10, CARD19,
CARHSP1, CARS2, CASP10, CASP8, CASP9, CASS4, CASZ1, CATSPERG, CBLN4, CBX4, CBX8, CCAR2, CCDC102A, CCDC107, CCDC12, CCDC120, CCDC125, CCDC126, CCDC137, CCDC15, CCDC190, CCDC191, CCDC24, CCDC28A, CCDC30,
CCDC59, CCDC60, CCDC61, CCDC66, CCDC69, CCDC74B, CCDC88A, CCDC9, CCL17, CCL24, CCL4, CCM2, CCN4, CCN5, CCNB2, CCNE2, CCNG2, CCNJ, CCNQ, CCNYL1, CCSAP, CCT8L2, CD164L2, CD22, CD247,
CD248, CD2BP2, CD300LG, CD3E, CD3G, CD40, CD48, CD59, CD68, CD72, CD79A, CD8A, CD93, CDC123, CDC25A, CDC34, CDC37L1, CDC40, CDCA7, CDH2, CDH6, CDHR1, CDIP1, CDK1, CDK11,
CDK14, CDK2, CDK2AP1, CDKAL1, CDKL1, CDKN3, CDON, CDPF1, CDR2L, CEACAM16, CEBPA, CECR2, CELA2, CELF1, CELF3, CELSR3, CENPC, CENPP, CENPW, CEP104, CEP126, CEP131, CEP135, CEP170B, CEP20,
CEP290, CEP43, CEP57, CEP76, CEP85L, CEP89, CEP97, CERT1, CES1, CES3, CFAP20, CFAP299, CFAP300, CFAP58, CFAP65, CFAP70, CFAP96, CFL2, CFP, CGN, CGREF1, CH25H, CHAD, CHADL, CHCHD10,
CHCHD4, CHCHD5, CHD1, CHD7, CHEK1, CHFR, CHI3L1, CHMP1A, CHMP6, CHODL, CHPF, CHRD, CHRDL2, CHRNA9, CHST11, CHST12, CIAPIN1, CIB2, CIBAR1, CIDEA, CIDEB, CIITA, CISH, CIT, CITED4,
CKAP2, CKMT1A, CLASRP, CLCC1, CLCN1, CLCN6, CLDN11, CLDN14, CLDN17, CLEC11A, CLEC19A, CLEC1A, CLEC2B, CLEC7A, CLIP2, CLIP3, CLK3, CLMB, CLMP, CLN5, CLSPN, CLYBL, CMAH, CMAS, CMKLR1,
CMPK2, CMTM5, CMTM7, CMTR2, CNIH3, CNKSR3, CNNM4, CNOT10, CNR2, CNST, CNTN1, CNTN3, CNTNAP5, CNTROB, COASY, COIL, COL13A1, COL15A1, COL21A1, COL4A1, COL4A2, COL4A5, COL4A6, COL8A2, COL9A2,
COLEC10, COMMD2, COMMD6, COMMD8, COP1, COPS8, COPS9, CORO1A, CORO1C, COX10, COX18, CP, CPEB1, CPLANE2, CPNE4, CPNE8, CPOX, CPSF2, CPSF4, CPT2, CPXM1, CRACD, CRACR2A, CREB3L4, CRELD1,
CRELD2, CRISP2, CRISPLD1, CRLS1, CRNN, CRTAP, CRTC3, CRY1, CRYBB2, CRYBG1, CRYGN, CRYZ, CSAD, CSF2, CSK, CSNK1G2, CSPG4, CSRNP1, CSRNP3, CSTF2, CTCFL, CTDP1, CTF1, CTNNA2, CTNNBIP1,
CTNNBL1, CTRB2, CTRL, CUEDC1, CUL4B, CUL5, CUTC, CX3CR1, CXCR4, CXorf38, CYB561D1, CYB5D2, CYB5R1, CYB5R3, CYBC1, CYP11A1, CYP21A1, CYP2J34, CYP2U1, CYP4A24, CYP51A1, CYREN, CYRIB, CYTIP, DACH1,
DACT1, DAP3, DAPK1, DARS1, DARS2, DAZAP1, DBNDD1, DBNL, DCAF10, DCAF13, DCBLD1, DCLK2, DCLRE1A, DCLRE1B, DCPS, DCTN3, DCTN6, DCUN1D4, DCX, DDAH1, DDN, DDRGK1, DDX20, DDX23, DDX24,
DDX4, DDX47, DDX51, DDX52, DDX55, DDX56, DDX60, DECR2, DEFB1, DEFB114, DENND11, DENND2C, DENND3, DENND4B, DEPP1, DFFB, DGAT1, DGKE, DGKZ, DHCR7, DHODH, DHRS1, DHRS13, DHRS4, DHTKD1,
DHX29, DHX30, DHX36, DHX40, DHX58, DHX8, DIAPH3, DIPK1A, DIPK1B, DIS3L, DIS3L2, DISC1, DISP2, DISP3, DIXDC1, DLEU7, DLK2, DLL4, DMAP1, DMPK, DMRT1, DMRTA2, DMRTB1, DMTN, DMXL1,
DNAAF5, DNAAF8, DNAH10, DNAH12, DNAH9, DNAJA3, DNAJB14, DNAJB3, DNAJB4, DNAJC12, DNAJC17, DNAJC18, DNAJC2, DNAJC21, DNAJC22, DNAJC27, DNAJC6, DNAJC9, DNAL1, DNHD1, DNMT3B, DNPEP, DNTTIP1, DOCK10, DOCK11,
DOCK2, DOCK4, DOK1, DOLK, DOLPP1, DOP1B, DPF1, DPF3, DPH5, DPM2, DPP3, DPP4, DPT, DRAXIN, DRD2, DSG1, DSTYK, DTL, DTWD1, DTX3L, DUS1L, DUSP10, DUSP13B, DUSP2, DUSP28,
DUSP3, DUSP4, DUSP5, DYM, DYNC1I1, DYNC1I2, DYNC1LI1, DYNC2I1, DYNC2I2, DYNLT3, DYRK2, DYRK3, DYSF, DZIP1, DZIP3, E2F1, E2F3, E2F5, E2F6, EAF2, EBF2, EBNA1BP2, EBP, ECD, ECHDC3,
EDA, EDAR, EDC3, EDDM3B, EDEM2, EDNRA, EED, EEF2K, EEF2KMT, EEIG2, EFNA4, EFNA5, EFR3B, EFS, EGFL6, EGFL7, EGFLAM, EGLN2, EGLN3, EHBP1, EID1, EIF1B, EIF2AK1, EIF2AK3, EIF2B3,
EIF2D, EIF2S1, EIF3M, EIF4E2, EIF4ENIF1, ELAC1, ELAPOR2, ELAVL3, ELF4, ELK4, ELL2, ELMO3, ELMOD2, ELOVL1, ELOVL2, ELP5, EMC8, EMC9, EMID1, EMILIN1, EMILIN3, EML2, EML3, EML5, EMX2,
ENDOD1, ENGASE, ENHO, ENO4, ENOX2, ENPP2, ENTR1, ENTREP2, ENTREP3, EOGT, EPB41L5, EPG5, EPHA2, EPHA7, EPHA8, EPHB2, EPHB3, EPHB4, EPHB6, EPN3, ERBB2, ERBB3, ERCC6, ERICH1, ERICH3,
ESCO2-2, ESPNL, ESRRG, ESS2, ETFRF1, ETV3, EVC, EVI2B, EVI5, EVI5L, EVL, EXD3, EXOC3L2, EXOC6, EXOG, EXOSC1, EXOSC2, EXOSC3, EXTL2, EYA1, EYA2, EZH1, F10, F12, F1RF63_PIG,
F1RI37_PIG, F1RN91_PIG, F1RWE6_PIG, F1RXJ3_PIG, F1RXJ8_PIG, F1RYH2_PIG, F1S1S3_PIG, F1S6W1_PIG, F1S9H7_PIG, F1SF13_PIG, F1SUX2_PIG, F2RL2, F5, FA2H, FAIM, FAM114A2, FAM131C, FAM149B1, FAM170B, FAM171A2, FAM178B, FAM185A, FAM193A, FAM217B, FAM221B,
FAM222B, FAM234A, FAM234B, FAM3A, FAM3B, FAM53C, FAM76B, FAM78A, FAM78B, FAM81A, FAM89A, FANCD2, FANCG, FANCI, FAP, FAR2, FARP2, FAS, FASTK, FASTKD3, FAT2, FBLN2, FBLN7, FBP1, FBXL18,
FBXL6, FBXO17, FBXO22, FBXO24, FBXO25, FBXO39, FBXO40, FBXW8, FCAMR, FCN1, FCRLA, FDXACB1, FECH, FERMT1, FES, FFAR4, FGD5, FGF10, FGF21, FGF8, FGFR3, FGG, FGGY, FGL2, FGR,
FHDC1, FHIP2B, FHL3, FIBIN, FIG4, FIGLA, FIGN, FILIP1L, FJX1, FKBP1B, FKBP3, FKBP7, FKBPL, FLOT2, FLT3, FLVCR1, FMN2, FMO2, FN3KRP, FNDC4, FNTB, FOLH1B, FOXA1, FOXA2, FOXA3,
FOXB1, FOXD4, FOXF2, FOXI2, FOXJ1, FOXP2, FOXRED2, FRG1, FRMD1, FRMD8, FRMPD2, FSCN1, FSD1L, FTH1, FUBP3, FUNDC1, FUOM, FUT9, FXN, FXR2, FXYD3, FYB2, FZD10, GAA, GABPB1,
GABRG2, GADD45B, GADD45G, GALE, GALK1, GALNT14, GALNT16, GALNT18, GALNT3, GALNT5, GALNT9, GALP, GAREM1, GAREM2, GARIN5A, GARNL3, GAS2L3, GASK1A, GASK1B, GATA2, GATA5, GATA6, GATM, GC, GCA,
GCC1, GCK, GCLC, GCLM, GDAP1L1, GDF11, GDF9, GDPD2, GDPD5, GEMIN2, GFAP, GFER, GFM1, GFRA2, GGA3, GGPS1, GGT5, GGTA1, GIGYF2, GJA5, GJA9, GJD4, GK, GLA, GLE1,
GLI1, GLI2, GLI4, GLMN, GLMP, GLRX3, GLTPD2, GMNN, GMPS, GNB1L, GNB3, GNG14, GNLY, GNPAT, GNPDA2, GNPTAB, GOLGA2, GOLGA5, GON7, GORAB, GP1BA, GP2, GPAT3, GPATCH1, GPATCH4,
GPC4, GPD1L, GPN1, GPR108, GPR173, GPR176, GPR183, GPR52, GPRASP1, GPRASP2, GPRC6A, GPSM3, GPT, GPX2, GPX7, GRAMD1B, GRAMD4, GRAP2, GRB10, GREB1, GRHPR, GRIK3, GRIK5, GRIN2A, GRIN3A,
GRK4, GRK7, GRM1, GRM7, GRP, GRTP1, GSDMD, GSDME, GSE1, GSKIP, GSPT2, GSS, GSTCD, GSTO1, GSTZ1, GTF2H2C, GTF2H3, GTF3A, GTF3C1, GTF3C6, GTPBP10, GTPBP2, GTPBP4, GUCY2D, GUF1,
GUSB, GZMM, H2AW, HACL1, HAND1, HAO2, HAPLN3, HAS2, HAT1, HAUS5, HAVCR1, HAX1, HCLS1, HCRT, HDAC10, HDAC11, HDGFL1, HEATR1, HECTD4, HELB, HELQ, HEMK1, HENMT1, HERC6, HGF,
HHIP, HID1, HIGD1A, HINT3, HIPK3, HIPK4, HIRIP3, HK3, HLF, HLX, HMBS, HMCES, HMGA2, HMGCL, HMGCS1, HMGN3, HMGXB3, HMOX1, HMOX2, HMX1, HMX2, HMX3, HNF1A, HNF1B, HNMT,
HNRNPLL, HOMER2, HOXA2, HOXA4, HOXB2, HOXB4, HOXB5, HOXB6, HOXB8, HOXC13, HOXD3, HOXD4, HP, HPGD, HPN, HPS5, HPSE, HPSE2, HRC, HS3ST5, HS6ST3, HSD17B1, HSD3B1, HSF1, HSF2,
HSF2BP, HSPA14, HSPBAP1, HTR3A, HTRA3, HTT, HVCN1, HYAL1, HYAL2, HYKK, HYPK, I3LA07_PIG, I3LFU3_PIG, I3LM43_PIG, I3LND9_PIG, I3LQ36_PIG, ICA1, ID1, ID3, IFFO2, IFI35, IFIT2, IFNA1, IFNAR2, IFRD2,
IFT38, IFT43, IFT54, IFT57, IGF2BP1, IGF2BP2, IGFALS, IGFBP2, IGFBP6, IGSF1, IGSF10, IGSF11, IGSF5, IGSF8, IGSF9, IGSF9B, IHH, IKBKE, IKBKG, IL10RA, IL11RA, IL12A, IL15, IL17RC, IL17RD,
IL18BP, IL18R1, IL1RAPL1, IL21R, IL22RA1, IL25, IL2RG, IL34, ILDR2, ILF3, ILKAP, IMMP2L, IMP3, IMPA1, INA, INF2, ING1, INHBA, INIP, INKA2, INO80E, INPP1, INPP4B, INPP5D, INPP5F,
INPP5J, INS, INSC, INSYN2A, INTS1, INTS11, INTS13, INTS2, INTS4, INTS5, INTS6L, INTS7, INTS8, IQCC, IQSEC3, IQUB, IRAK1BP1, IRF1, IRF2BP1, IRF6, IRGQ, ISCA2, ISG20L2, ISLR, ISM1,
ISM2, ISOC2, ISX, ITFG2, ITGA2B, ITGA8, ITGAE, ITGAL, ITGB3, ITGB4, ITGB6, ITGBL1, ITIH2, ITIH4, ITM2A, ITPRID1, IVL, IZUMO1, IZUMO1R, IZUMO2, JADE1, JADE3, JAG2, JAK2, JAM2,
JAM3, JMJD6, JMY, JPH4, JPT1, K7GLM8_PIG, K7GRN6_PIG, KASH5, KAT2A, KATNB1, KAZALD1, KBTBD3, KBTBD7, KCNA3, KCNB1, KCNC3, KCNC4, KCND2, KCNE3, KCNG1, KCNG2, KCNG4, KCNH2, KCNJ11, KCNJ2,
KCNJ3, KCNJ6, KCNK15, KCNK17, KCNMA1, KCNMB3, KCNN4, KCNQ4, KCNQ5, KCNU1, KCP, KCTD11, KCTD17, KCTD20, KCTD6, KDF1, KDM6B, KDM7A, KHDRBS3, KHK, KIAA0513, KIAA0586, KIAA0754, KIAA1217, KIAA1328,
KIAA2012, KIF11, KIF15, KIF17, KIF1C, KIF20B, KIF21A, KIF24, KIF27, KIF2C, KIF3B, KIF3C, KIFC3, KIRREL3, KISS1, KLC4, KLF1, KLF9, KLHDC4, KLHDC7A, KLHDC7B, KLHDC8A, KLHL1, KLHL12, KLHL20,
KLHL29, KLHL32, KLHL35, KLHL41, KLHL5, KMT2B, KMT5A, KMT5B, KNDC1, KPNA5, KPNA7, KPTN, KRIT1, KRT25, KRT72, KRT75, KRT82, KSR1, KYNU, L1CAM, L2HGDH, L3MBTL2, L3MBTL3, LACTB2, LAMA3,
LAMB3, LAMC2, LANCL1, LAPTM5, LARS2, LBP, LCAT, LCK, LCMT2, LCN15, LCN2, LCN6, LCOR, LCP2, LDB3, LDHD, LDLRAD1, LDLRAD2, LDLRAD4, LEF1, LEMD2, LEPROTL1, LETM1, LETM2, LGALS4,
LGI1, LGI3, LHFPL1, LHFPL7, LHX2, LHX4, LHX6, LIF, LIG1, LIG4, LIMD2, LIMK1, LIN37, LIN54, LIN7B, LINGO1, LINS1, LIPM, LLPH, LMBR1L, LMLN, LMNA, LMNB2, LMO4-2, LMTK1,
LMTK2, LMX1B, LNPEP, LNPK, LNX2, LOC100124654, LOC100152206, LOC100152566, LOC100152712, LOC100152873, LOC100153093, LOC100153094, LOC100153240, LOC100153719, LOC100153913, LOC100153925, LOC100154042, LOC100154323, LOC100155138, LOC100155759, LOC100156062, LOC100156119, LOC100156611, LOC100156766, LOC100157391,
LOC100157508, LOC100157785, LOC100157987, LOC100158011, LOC100158167, LOC100510975, LOC100512174, LOC100512926, LOC100512976, LOC100513259, LOC100513362, LOC100513415, LOC100513800, LOC100513863, LOC100513868, LOC100514009, LOC100514860, LOC100514986, LOC100515166, LOC100515551, LOC100515784, LOC100516084, LOC100516454, LOC100516511, LOC100516631,
LOC100517649, LOC100517771, LOC100517900, LOC100518052, LOC100518301, LOC100518330, LOC100519177, LOC100519710, LOC100520042, LOC100520329, LOC100520342, LOC100520992, LOC100521140, LOC100522130, LOC100522225, LOC100522263, LOC100523076, LOC100523079, LOC100523624, LOC100523913, LOC100524156, LOC100524388, LOC100524508, LOC100524737, LOC100524873,
LOC100525053, LOC100525471, LOC100525729, LOC100620277, LOC100620339, LOC100622424, LOC100623999, LOC100624086, LOC100624136, LOC100624149, LOC100624226, LOC100625662, LOC100625810, LOC100626147, LOC100626318, LOC100627167, LOC100736569, LOC100736710, LOC100736743, LOC100737069, LOC100737816, LOC100737912, LOC100737988, LOC100738412, LOC100738739,
LOC100739490, LOC100739499, LOC102158088, LOC102161654, LOC102164650, LOC102165149, LOC106507488, LOC106510297, LOC110255204, LOC110255217, LOC110255232, LOC110255360, LOC110258087, LOC110258131, LOC110258581, LOC110258722, LOC110258855, LOC110259001, LOC110259104, LOC110259265, LOC396787, LOC641352, LONRF1, LONRF2, LOX,
LOXL1, LOXL2, LOXL4, LPAR4, LPCAT1, LPIN1, LRIF1, LRP11, LRP12, LRP2BP, LRP8, LRRC24, LRRC32, LRRC3B, LRRC57, LRRC73, LRRC8B, LRRC8C, LRRCC1, LRRFIP2, LRRK2, LRRN2, LRRTM3, LRRTM4, LRSAM1,
LRWD1, LSM11, LSM2, LSM3, LTBP2, LTBR, LTV1, LY6H, LY75, LYN, LYPD1, LYPD4, LYPLA2, LYRM1, LYSMD4, MACC1, MAD2L1, MAD2L2, MAFF, MAFK, MAGEB18, MAGEF1, MAGI2, MAGIX, MAGOHB,
MAIP1, MAMDC4, MAN1A1, MANBA, MANSC4, MAP1LC3A, MAP2K5, MAP3K12, MAP3K13, MAP3K20, MAP3K8, MAP6, MAP7D1, MAP9, MAPDA, MARCHF8, MARVELD2, MAST2, MASTL, MAT2B, MATCAP2, MATN1, MATN2, MBD1, MC3R,
MCAM, MCM3, MCM4, MCM9, MCRIP2, MCRS1, MDFI, MDFIC, MDGA1, MDK, ME1, ME2, ME3, MED10, MED24, MED25, MED27, MED8, MEGF11, MEGF8, MEIS2, MEIS3, MEMO1, MEOX1, MEPCE,
MERTK, MESP1, MEST, METAP1D, METTL1, METTL14, METTL21A, METTL22, METTL24, METTL25B, METTL2A, METTL5, MFAP3L, MFAP5, MGAT2, MGAT3, MGAT4A, MGAT4C, MGAT5B, MGME1, MGST2, MIA, MIB2, MICALL2, MICU3,
MID1IP1, MID2, MIDEAS, MIER1, MINDY3, MINDY4, MIR100, MIR105-2, MIR124A-2, MIR1285, MIR146B, MIR181C, MIR187, MIR196A-2, MIR214, MIR218-1, MIR2483, MIR27A, MIR29C, MIR30D, MIR324, MIR34A, MIR411, MIR429, MIR484,
MIR500, MIR503, MIR504, MIR652, MIR9-1, MIR95, MIR99B, MIRLET7A-1, MKRN2, MKS1, MLH3, MLST8, MLX, MMAB, MMD, MMGT1, MMP23, MMP24, MMP7, MMRN1, MN1, MNMIP1, MNX1, MOB3C, MOB4,
MOCS1, MOK, MON1B, MORC3, MOV10, MPHOSPH8, MPI, MPLKIP, MPP7, MPZL2, MRAS, MRC1, MRC2, MRE11, MREG, MRM1, MRM3, MROH6, MRPL10, MRPL12, MRPL2, MRPL20, MRPL22, MRPL28, MRPL35,
MRPL43, MRPL50, MRPS11, MRPS17, MRPS18B, MRPS27, MRPS30, MRPS31, MRPS35, MRPS5, MRPS7, MRS2, MS4A12, MSH2, MSH5, MSI1, MSMB, MSRB1, MSRB2, MSX1, MT1A, MTAP, MTCL1, MTCP1, MTERF1,
MTERF2, MTERF3, MTFMT, MTFR1, MTM1, MTMR10, MTMR11, MTMR14, MTMR4, MTMR9, MTRR, MTX1, MVK, MVP, MX2, MXD1, MXD4, MYBBP1A, MYCL, MYH14, MYL1, MYLK, MYO18B, MYO19, MYO1B,
MYO1G, MYPOP, MYRIP, MYT1L, MZT1, N4BP3, NAA16, NAA30, NAAA, NABP1, NADSYN1, NAF1, NAGLU, NAGPA, NANOS1, NAPB, NARS2, NBAS, NCALD, NCAPD2, NCAPD3, NCF1, NCKAP1L, NCKAP5, NCKIPSD,
NCLN, NCOA7, NDC1, NDOR1, NDP, NDRG2, NDUFA1, NDUFA10, NDUFA3, NDUFA5, NDUFA8, NDUFAF1, NDUFAF7, NDUFB1, NDUFB11, NDUFB4, NDUFB5, NDUFB6, NDUFS1, NDUFS5, NEBL, NECAP2, NECTIN2, NECTIN3, NEDD4,
NEDD8, NEFH, NEFM, NEIL1, NEIL3, NEK1, NEK10, NEK3, NEK6, NEK8, NELFA, NELFB, NENF, NEU1, NEURL1B, NEURL4, NEXMIF, NFATC2, NFATC2IP, NFKBIE, NFRKB, NGB, NGDN, NGFR, NHLH2,
NHSL2, NHSL3, NICOL1, NIM1K, NIN, NIP7, NIPAL4, NKAP, NKG7, NKIRAS1, NKX2-4, NKX2-8, NKX6-1, NLN, NLRP7, NME2, NME3, NMRAL1, NMUR1, NOAZFP, NOB1, NOC3L, NOC4L, NOL10, NOL4,
NOL6, NOL8, NOLC1, NOP2, NOS2, NOSTRIN, NPAS3, NPAT, NPFF, NPHP1, NPHP3, NPL, NPLOC4, NPM3, NPR2, NPRL3, NPSR1, NPTXR, NR2C2AP, NR4A1, NR4A2, NR5A1, NR5A2, NRAP, NRDE2,
NRG3, NRIP2, NRIP3, NRXN2, NSD1, NSD2, NSMAF, NSMCE4A, NSRP1, NSUN3, NSUN4, NSUN7, NT5C, NT5M, NTF4, NTN4, NTN5, NTNG1, NTPCR, NUB1, NUBP2, NUCB2, NUDC, NUDCD3, NUDT1,
NUDT13, NUDT17, NUDT19, NUDT2, NUDT5, NUDT6, NUF2, NUP107, NUP188, NUP42, NUP54, NXPE3, NXT1, OASL, OAZ2, OBP2B, OCIAD2, ODAD4, ODF2L, OGG1, OIP5, OLFML2B, OLIG1, OMD, ONECUT2,
OPA1, OR4K2, OR51E1, OR51E2, OR51F2, ORAI1, ORAI3, ORC5, ORC6, OSBP2, OSBPL10, OSBPL6, OSGEP, OSGEPL1, OSGIN2, OSR1, OTC, OTOS, OTUD6B, OTUD7B, OTULIN, OTULINL, OXNAD1, P2RX2, P2RX4,
P2RX5, P2RX6, P2RY1, P2RY10, P2RY13, P3H1, P3H3, P3H4, P4HA2, P4HTM, PAAF1, PABIR2, PACC1, PACS1, PAEP, PAFAH1B3, PAK1IP1, PAK3, PALMD, PANX1, PAPOLG, PAQR3, PAQR4, PAQR5, PAQR6,
PARD6G, PARP12, PARS2, PARVG, PASK, PAX5, PBDC1, PBK, PBX3, PCDH1, PCDH15, PCDH17, PCDH7, PCED1A, PCGF1, PCGF3, PCGF6, PCMT1, PCNP, PCSK1, PCSK4, PCSK6, PCSK9, PCYOX1L, PCYT1B,
PDCD7, PDE10A, PDE12, PDE1B, PDE1C, PDE4B, PDE7B, PDE9A, PDIA2, PDK1, PDK2, PDP2, PDPN, PDXK, PDYN, PDZD7, PDZRN3, PEAR1, PEBP4, PEF1, PELP1, PEX13, PEX2, PEX3, PEX5L,
PEX6, PFDN2, PFDN6, PFKFB1, PFKFB2, PFKFB4, PGAM2, PGAP3, PGLYRP4, PGM3, PGP, PHC1, PHF10, PHF14, PHF23, PHKA1, PHKG2, PHLPP2, PHTF1, PHYHD1, PHYHIP, PHYKPL, PI15, PIANP, PIAS4,
PICK1, PIDD1, PIEZO2, PIF1, PIGQ, PIGZ, PIK3R4, PIKFYVE, PILRA, PIM1, PIN1, PITX2, PITX3, PKD2L1, PKIA, PKIB, PKLR, PKN3, PKNOX2, PKP1, PLA1A, PLA2G1B, PLA2G3, PLA2G6, PLA2R1,
PLAA, PLAAT3, PLAC8, PLAC9, PLAG1, PLAUR, PLB1, PLCD1, PLCD3, PLCD4, PLCG2, PLCH1, PLCH2, PLCL1, PLD5, PLEK2, PLEKHG5, PLEKHH1, PLEKHH2, PLEKHM2, PLEKHO1, PLIN3, PLIN4, PLK1, PLP1,
PLPP6, PLPP7, PLPPR5, PLXDC1, PM20D1, PM20D2, PMEPA1, PML, PMS2, PNKP, PNLIP, PNO1, PNOC, PNPLA4, PNPLA8, PNPO, POFUT1, POFUT2, POGLUT1, POGLUT3, POLB, POLD2, POLDIP2, POLE, POLE3,
POLG, POLL, POLR1A, POLR1B, POLR1E, POLR1F, POLR2H, POLR2J, POLR3B, POLR3C, POLR3E, POLR3F, POLR3GL, POMT1, POP1, POP4, POU2AF1, POU2AF3, POU3F4, POU6F2, PPAT, PPEF1, PPFIBP2, PPIL1, PPIP5K1,
PPL, PPM1G, PPM1L, PPOX, PPP1R13L, PPP1R1A, PPP1R21, PPP1R26, PPP1R35, PPP1R36, PPP1R3B, PPP1R3C, PPP1R3D, PPP1R3G, PPP1R8, PPP1R9B, PPP2R5B, PPP2R5D, PPP3R1, PPP5C, PPTC7, PRAP1, PRDM1, PRDM10, PRDM12,
PRDM15, PRDM5, PRDM6, PRDX4, PREB, PREX2, PRICKLE2, PRICKLE3, PRIM1, PRIM2, PRKAA2, PRKAG2, PRKAR1B, PRKCG, PRKCZ, PRKD2, PRKDC, PRKG1, PRKRA, PRLR, PRM1, PRMT9, PRND, PROM2, PROX1,
PRPF31, PRPF4, PRPF40B, PRPH, PRPS1, PRPS2, PRPSAP1, PRR15, PRR19, PRR35, PRR5, PRRC2B, PRRG2, PRRT2, PRSS16, PRSS22, PRSS23, PRSS53, PRSS55, PRSS56, PRUNE2, PSD, PSD3, PSEN2, PSMA2,
PSMA5, PSMB9, PSMC2, PSMC6, PSMD14, PSMD6, PSMD9, PSMG4, PTCD2, PTCD3, PTCH1, PTCRA, PTGER3, PTGES3, PTGFRN, PTGR2, PTH1R, PTH2, PTK2B, PTK7, PTOV1, PTPN18, PTPN23, PTPN7, PTPRJ,
PTPRU, PTRH2, PUS3, PUS7, PWP1, PWP2, PXDC1, PXDN, PXYLP1, PYM1, PYROXD2, QPCT, QPCTL, QRFP, QRFPR, QRICH2, QSOX1, R3HCC1L, RAB11FIP5, RAB26, RAB34, RAB35, RAB3B, RAB3D, RAB3IP,
RAB4A, RAB4B, RAB8B, RABGGTA, RABL6, RAC2, RAD17, RAD51AP1, RAD51B, RAD52, RAD54B, RAD54L2, RADIL, RAF1, RAMP1, RANBP6, RANGRF, RAP1GDS1, RAP2C, RARA, RARG, RARS1, RARS2, RASA3, RASEF,
RASGEF1A, RASGRP1, RASGRP3, RASL11B, RASSF1, RASSF10, RASSF5, RASSF6, RBFA, RBFOX2, RBM12B, RBM15B, RBM18, RBM19, RBM23, RBM24, RBM27, RBM38, RBM41, RBM42, RBM7, RBP1, RBPMS2, RCAN2, RCAN3,
RCC1L, RCCD1, RCHY1, RCL1, RDH14, RDH5, RECK, RECQL, RECQL5, REEP1, REEP6, REL, RELL1, REM1, RENBP, REXO1, RFC1, RFC4, RFC5, RFFL, RFLNB, RFX5, RFXANK, RGP1, RGR,
RGS1, RGSL1, RHBDD1, RHBDD3, RHBDF1, RHBDF2, RHBDL1, RHOD, RHOF, RILPL2, RIMBP2, RIMKLA, RIMS1, RIMS2, RINL, RINT1, RIPK1, RIPK3, RIPK4, RIPOR2, RIPPLY1, RITA1, RLF, RMC1, RMDN3,
RMND1, RNASEK, RNF121, RNF135, RNF141, RNF152, RNF157, RNF182, RNF20, RNF214, RNF222, RNF7, ROBO4, ROGDI, ROM1, ROPN1L, ROR1, ROR2, RP1L1, RPAP1, RPAP3, RPIA, RPL10L, RPL22, RPL26L1,
RPL27A, RPL3, RPL38, RPP25L, RPRD1A, RPS11, RPS19, RPS23, RPS27A, RPS6KA1, RPS6KA5, RPTOR, RPUSD1, RPUSD3, RRAGD, RRH, RRM2, RRM2B, RRN3, RRP1B, RRP9, RRS1, RSAD1, RSRC1, RTCA,
RTF2, RTN4IP1, RTN4RL1, RTRAF, RTTN, RUBCNL, RUFY3, RUNX1, RUNX2, RUSC1, RUSC2, RUVBL2, RWDD1, RWDD3, RXYLT1, S100A10, S100A14, S100A6, S100PBP, S1PR3, SACK1F, SACK1G, SAE1, SAG, SALL3,
SAMD5, SAMTOR, SARNP, SART3, SASH3, SBSN, SCAF1, SCAMP5, SCARA5, SCARF2, SCCPDH, SCIMP, SCIN, SCLT1, SCML2, SCN3A, SCN4A, SCN5A, SCN7A, SCNM1, SCNN1D, SCNN1G, SCO2, SCRN1, SCRT1,
SCUBE2, SCUBE3, SCYL3, SDAD1, SDC1, SDCCAG8, SDF2L1, SDR39U1, SDSL, SEC13, SEC14L2, SEC14L5, SEC16B, SEC31B, SEC61G, SEL1L3, SELENBP1, SELENOK, SELENOO, SELENOS, SELENOT, SELL, SELP, SEMA3A, SEMA3B,
SEMA3C, SEMA3F, SEMA3G, SEMA4A, SEMA4C, SEMA4F, SEMA4G, SEMA6A, SEMA7A, SENP2, SEPHS1, SEPTIN9, SERAC1, SERINC2, SERPINA3-2, SERTAD1, SETD1A, SETD6, SETD9, SEZ6L, SF3B6, SFI1, SFSWAP, SFT2D3, SFTA2,
SFTPC, SFXN2, SFXN3, SFXN5, SGK3, SGO2, SGSM1, SGSM2, SGSM3, SGTB, SH2B1, SH2D3C, SH2D4B, SH2D6, SH3BGRL2, SH3BP5, SH3BP5L, SH3GLB2, SH3TC2, SHARPIN, SHE, SHISAL1, SHOX2, SHPK, SHROOM2,
SHROOM3, SIDT1, SIGLEC5, SIK1, SIM1, SIRAL2, SIRT1, SIRT5, SIRT7, SIX1, SIX2, SKA3, SKAP2, SKIDA1, SKIL, SKOR2, SLA, SLA-DMB, SLA-DOA, SLC10A2, SLC12A7, SLC12A9, SLC13A4, SLC14A1, SLC15A2,
SLC16A1, SLC16A10, SLC16A12, SLC16A14, SLC16A4, SLC16A9, SLC18B1, SLC1A3, SLC1A7, SLC20A2, SLC22A15, SLC24A2, SLC25A15, SLC25A16, SLC25A20, SLC25A33, SLC25A34, SLC25A40, SLC25A47, SLC25A53, SLC26A1, SLC26A5, SLC26A6, SLC27A3, SLC27A4,
SLC28A1, SLC29A4, SLC2A11, SLC2A7, SLC2A8, SLC30A8, SLC35A1, SLC35A2, SLC35A3, SLC35D3, SLC35E2, SLC35E4, SLC35F1, SLC35F2, SLC35F3, SLC35F6, SLC35H1, SLC36A1, SLC37A1, SLC38A10, SLC38A11, SLC39A8, SLC3A1, SLC43A2, SLC44A5,
SLC45A1, SLC45A2, SLC45A3, SLC45A4, SLC46A2, SLC47A2, SLC49A3, SLC4A1AP, SLC4A7, SLC5A2, SLC5A4, SLC5A6, SLC60A2, SLC66A1, SLC66A2, SLC67A2, SLC68A1, SLC6A14, SLC6A6, SLC75A1, SLC7A2, SLC7A4, SLC8A3, SLC9A9, SLCO2B1,
SLCO5A1, SLFNL1, SLIT3, SLITRK5, SLPI, SLTM, SLU7, SLX4, SMAD3, SMAD7, SMARCD2, SMARCD3, SMARCE1, SMC2, SMCP, SMIM19, SMN1, SMPD1, SMPD2, SMPD3, SMPDL3A, SMS, SMTNL2, SMUG1, SMURF1,
SMYD1, SMYD5, SNAP91, SNAPC1, SNAPC3, SNPH, SNRNP48, SNRPA1, SNRPC, SNRPD2, SNRPD3, SNRPE, SNTA1, SNUPN, SNX11, SNX20, SNX31, SNX33, SOBP, SOCS6, SOCS7, SOD2, SOHLH1, SORBS1, SORBS3

Identifier: BTO:0001379
Parent terms: is a endocrine gland; part of throat
